PCDHB3 (Homo sapiens): relations recorded in curated interaction databases

PCDHB3 interacts with ABCA2 (BioGRID) [PMID 33961781]; ABHD12 (BioGRID) [PMID 33961781]; ACVR2A (BioGRID) [PMID 33961781]; ADCY3 (BioGRID) [PMID 33961781]; ADGRF1 (BioGRID) [PMID 33961781]; ADGRG6 (BioGRID) [PMID 33961781]; AGPAT2 (BioGRID) [PMID 33961781]; AHCTF1 (BioGRID) [PMID 33961781]; ANTXR1 (BioGRID) [PMID 33961781]; AP1M1 (BioGRID) [PMID 33961781]; ARL8B (BioGRID) [PMID 33961781]; ATP6AP2 (BioGRID) [PMID 33961781]; AURKB (BioGRID) [PMID 33961781]; AXL (BioGRID) [PMID 33961781]; B3GNT4 (BioGRID) [PMID 33961781]; BMPR1A (BioGRID) [PMID 33961781]; BSCL2 (BioGRID) [PMID 33961781]; C2CD2 (BioGRID) [PMID 33961781]; C2CD2L (BioGRID) [PMID 33961781]; CBX6 (BioGRID) [PMID 33961781]; CD151 (BioGRID) [PMID 33961781]; CDKAL1 (BioGRID) [PMID 33961781]; CENPN (BioGRID) [PMID 33961781]; CHID1 (BioGRID) [PMID 33961781]; CIB1 (BioGRID) [PMID 33961781].
PCDHB3 interacts with CLCN3 (BioGRID) [PMID 33961781]; CLN6 (BioGRID) [PMID 33961781]; CNNM3 (BioGRID) [PMID 33961781]; CYP2S1 (BioGRID) [PMID 33961781]; CYP4F22 (BioGRID) [PMID 33961781]; CYP51A1 (BioGRID) [PMID 33961781]; DAGLB (BioGRID) [PMID 33961781]; DNAJC11 (BioGRID) [PMID 33961781]; DNAJC16 (BioGRID) [PMID 33961781]; DNAJC3 (BioGRID) [PMID 33961781]; EGFR (BioGRID) [PMID 33961781]; ENTPD2 (BioGRID) [PMID 33961781]; EPC2 (BioGRID) [PMID 33961781]; EPHB4 (BioGRID) [PMID 33961781]; EPHX1 (BioGRID) [PMID 33961781]; EPHX4 (BioGRID) [PMID 33961781]; ESYT1 (BioGRID) [PMID 33961781]; ESYT2 (BioGRID) [PMID 33961781]; FRMD5 (BioGRID) [PMID 33961781]; GAS6 (BioGRID) [PMID 33961781]; GRAMD1A (BioGRID) [PMID 33961781]; GXYLT1 (BioGRID) [PMID 33961781]; HMGCR (BioGRID) [PMID 33961781]; HSPA5 (BioGRID) [PMID 33961781]; IFITM1 (BioGRID) [PMID 33961781].
PCDHB3 interacts with INTS4 (BioGRID) [PMID 33961781]; ITFG1 (BioGRID) [PMID 33961781]; ITM2B (BioGRID) [PMID 33961781]; JAG2 (BioGRID) [PMID 33961781]; KIAA2013 (BioGRID) [PMID 33961781]; LMAN2L (BioGRID) [PMID 33961781]; LPCAT4 (BioGRID) [PMID 33961781]; LPGAT1 (BioGRID) [PMID 33961781]; MACO1 (BioGRID) [PMID 33961781]; MAN1B1 (BioGRID) [PMID 33961781]; MMGT1 (BioGRID) [PMID 33961781]; MMP15 (BioGRID) [PMID 33961781]; MYOF (BioGRID) [PMID 33961781]; MYRF (BioGRID) [PMID 33961781]; NAAA (BioGRID) [PMID 33961781]; NECTIN3 (BioGRID) [PMID 33961781]; NTRK1 (BioGRID) [PMID 25921289]; NUS1 (BioGRID) [PMID 33961781]; NXPH4 (BioGRID) [PMID 33961781]; ODR4 (BioGRID) [PMID 33961781]; OR10J5 (BioGRID) [PMID 33961781]; OSBP (BioGRID) [PMID 33961781]; OSMR (BioGRID) [PMID 33961781]; PCDHAC2 (BioGRID) [PMID 33961781]; PCDHB10 (BioGRID) [PMID 33961781].
PCDHB3 interacts with PCDHB13 (BioGRID) [PMID 33961781]; PCDHB16 (BioGRID) [PMID 33961781]; PCDHB18P (BioGRID) [PMID 33961781]; PCDHB2 (BioGRID) [PMID 33961781]; PCDHB4 (BioGRID) [PMID 33961781]; PCDHB5 (BioGRID) [PMID 33961781]; PCDHB7 (BioGRID) [PMID 33961781]; PCDHB8 (BioGRID) [PMID 33961781]; PCDHB9 (BioGRID) [PMID 33961781]; PCDHGA10 (BioGRID) [PMID 33961781]; PCDHGA5 (BioGRID) [PMID 33961781]; PCDHGB2 (BioGRID) [PMID 33961781]; PCDHGB5 (BioGRID) [PMID 33961781]; PDZD8 (BioGRID) [PMID 33961781]; PIGT (BioGRID) [PMID 33961781]; PISD (BioGRID) [PMID 33961781]; PLXNA1 (BioGRID) [PMID 33961781]; PLXNA3 (BioGRID) [PMID 33961781]; PNPLA6 (BioGRID) [PMID 33961781]; POM121 (BioGRID) [PMID 33961781]; POM121C (BioGRID) [PMID 33961781]; POMGNT2 (BioGRID) [PMID 33961781]; POTEF (BioGRID) [PMID 33961781]; PREB (BioGRID) [PMID 33961781]; PTPRU (BioGRID) [PMID 33961781].
PCDHB3 interacts with RDH11 (BioGRID) [PMID 33961781]; RETSAT (BioGRID) [PMID 33961781]; RHBDF2 (BioGRID) [PMID 33961781]; RHOBTB3 (BioGRID) [PMID 33961781]; ROR2 (BioGRID) [PMID 33961781]; RPL23 (BioGRID) [PMID 33961781]; SCAP (BioGRID) [PMID 33961781]; SEMA4C (BioGRID) [PMID 33961781]; SEMA4G (BioGRID) [PMID 33961781]; SEMA6B (BioGRID) [PMID 33961781]; SGCB (BioGRID) [PMID 33961781]; SGPL1 (BioGRID) [PMID 33961781]; SLC12A7 (BioGRID) [PMID 33961781]; SLC25A19 (BioGRID) [PMID 33961781]; SLC27A3 (BioGRID) [PMID 33961781]; SLC39A3 (BioGRID) [PMID 33961781]; SLC39A6 (BioGRID) [PMID 33961781]; SMG8 (BioGRID) [PMID 33961781]; SPTLC2 (BioGRID) [PMID 33961781]; SREBF2 (BioGRID) [PMID 33961781]; SUN1 (BioGRID) [PMID 33961781]; TADA1 (BioGRID) [PMID 33961781]; TAF5L (BioGRID) [PMID 33961781]; TAF6L (BioGRID) [PMID 33961781]; TBL2 (BioGRID) [PMID 33961781].
PCDHB3 interacts with TEPSIN (IntAct/BioGRID) [PMID 32296183]; TEX264 (BioGRID) [PMID 33961781]; TMC6 (BioGRID) [PMID 33961781]; TMEM131L (BioGRID) [PMID 33961781]; TMEM132A (BioGRID) [PMID 33961781]; TMEM201 (BioGRID) [PMID 33961781]; TMEM30A (BioGRID) [PMID 33961781]; TMEM9 (BioGRID) [PMID 33961781]; TMTC2 (BioGRID) [PMID 33961781]; TNFRSF10A (BioGRID) [PMID 33961781]; TUBB8 (BioGRID) [PMID 33961781]; TYW1 (BioGRID) [PMID 33961781]; UBE3C (BioGRID) [PMID 33961781]; UFSP2 (BioGRID) [PMID 33961781]; VRK2 (BioGRID) [PMID 33961781]; YES1 (BioGRID) [PMID 33961781].